# short stature, facial dysmorphism, and skeletal anomalies with or without cardiac anomalies 2

Organism: Homo sapiens
Source: Alliance of Genome Resources disease annotations
Evidence codes: IAGP association of genotype and phenotype

A syndrome characterized by reduced growth, thin and short long bones, distinctive facial dysmorphism, dental and skeletal abnormalities, and absence of developmental delay or intellectual disability that has material basis in homozygous or compound heterozygous mutation in the SCUBE3 gene on chromosome 6p21.31.

Associated genes (1):
- SCUBE3 (signal peptide, CUB domain and EGF like domain containing 3): implicated, IAGP

Identifier: DOID:0112358
Synonyms: SSFSC2
Parent terms: is a autosomal recessive disease; is a Short Stature, Facial Dysmorphism, and Skeletal Anomalies with or without Cardiac Anomalies
